Organism: Homo sapiens
Source: Harmonizome dataset Roadmap Epigenomics Histone Modification Site Profiles (part 3 of 3)
Set type: histone modification site profile
Association: gene-histone modification site profile associations by modification of histone near gene in cell or tissue
Measurement: histone DNA-binding by ChIP-seq

Genes, continued:
RANGRF, RAP1GAP, RAP1GAP2, RAP1GDS1, RAP2C, RAPGEF4, RAPGEF5, RAPGEF6, RAPGEFL1, RARG, RARRES1, RARS1, RASA1, RASA2, RASA4, RASAL3, RASD2, RASGEF1B, RASGRP1, RASL10B, RASL11B, RASSF3, RASSF7, RASSF8, RASSF9,
RAVER1, RAVER2, RBAK, RBAK-RBAKDN, RBBP4, RBBP7, RBBP8, RBFA, RBKS, RBL1, RBM10, RBM11, RBM12B-AS1, RBM18, RBM19, RBM20, RBM22, RBM24, RBM25, RBM27, RBM34, RBM38, RBM41, RBM42, RBM43,
RBM45, RBM48, RBM8A, RBMS2, RBMX2, RBP4, RBP7, RBPMS2, RBSN, RCBTB1, RCC1L, RCE1, RCL1, RCOR1, RCOR3, RDH10, RDH11, RDH14, RDM1, RECQL4, RECQL5, REEP2, REEP3, REEP4, REL,
RELA, RELB, RELL1, RELL2, RELN, RENBP, RER1, RERG, RET, REV1, REV3L, REXO4, RFC1, RFC2, RFC3, RFC4, RFC5, RFESD, RFK, RFNG, RFPL2, RFT1, RFTN1, RFWD3, RFX1,
RFX3, RFX5, RFX6, RFXANK, RGL1, RGN, RGP1, RGR, RGS11, RGS17, RGS22, RGS5, RGS7, RGS7BP, RGS9, RGS9BP, RHBDD1, RHBDL1, RHBDL2, RHBDL3, RHBG, RHCG, RHEBL1, RHOBTB1, RHOD,
RHOF, RHOQ, RHOT1, RHOV, RHPN1, RIBC2, RIC1, RIC3, RIC8A, RIC8B, RIDA, RIIAD1, RILP, RIMKLA, RIMOC1, RIMS4, RING1, RIOK1, RIOK2, RIPK2, RIPK3, RIPOR2, RIPPLY3, RIT2, RITA1,
RLBP1, RLIG1, RLN1, RLN2, RMC1, RMDN3, RMI2, RMND5B, RMRP, RMST, RNASE4, RNASEH1, RNASEL, RND2, RNF103-CHMP3, RNF112, RNF113A, RNF115, RNF121, RNF123, RNF135, RNF138P1, RNF139, RNF141, RNF144A,
RNF152, RNF157, RNF167, RNF169, RNF180, RNF2, RNF207, RNF217-AS1, RNF24, RNF25, RNF26, RNF31, RNF32, RNF32-DT, RNF34, RNF38, RNF40, RNF43, RNF6, RNGTT, RNLS, RNMT, RNPEP, RNPS1, RNU11,
RNU4ATAC, RNU6ATAC, RO60, ROBO2, ROBO4, ROCK1P1, ROCK2, ROM1, ROMO1, ROPN1L, RORC, RPA1, RPA2, RPAIN, RPAP1, RPF2, RPGR, RPH3A, RPIA, RPL10, RPL15, RPL17, RPL17-C18orf32, RPL22L1, RPL23AP7,
RPL23AP82, RPL24, RPL26L1, RPL27, RPL28, RPL32P3, RPL34, RPL35A, RPL37, RPL37A, RPL39, RPL39L, RPL4, RPL7A, RPL7L1, RPLP0, RPN2, RPP25, RPP25L, RPP30, RPP38-DT, RPP40, RPPH1, RPRD1B, RPS12,
RPS15, RPS2, RPS21, RPS23, RPS24, RPS25, RPS26, RPS28, RPS29, RPS2P32, RPS3, RPS3A, RPS5, RPS6, RPS6KA3, RPS6KA6, RPS6KB1, RPS6KC1, RPS7, RPSA, RPSA2, RPUSD1, RPUSD2, RPUSD3, RPUSD4,
RRAD, RRAGB, RRAGD, RRM1, RRN3, RRP12, RRP15, RRP1B, RRP36, RRP7A, RRP7BP, RRP9, RSBN1L, RSF1, RSL1D1, RSL24D1, RSPH1, RSPH14, RSPH3, RSPH4A, RSPH6A, RSPRY1, RSRC1, RSU1, RTCA,
RTCB, RTF1, RTKN2, RTL4, RTL5, RTL6, RTN4IP1, RTRAF, RUFY4, RUMY2, RUNDC1, RUNDC3B, RUNX2, RUSC2, RUSF1, RUVBL1, RWDD2A, RWDD4, RXFP3, RXYLT1, RYK, RYR2, RYR3, S100A1, S100A10,
S100A16, S100PBP, SAAL1, SACK1B, SACK1D, SACK1G, SACK1H, SACM1L, SALL3, SAMD1, SAMD14, SAMD4A, SAMD4B, SAMD5, SAMD8, SAMD9, SAMM50, SAP130, SAP30, SAP30BP, SAP30L, SAR1A, SAR1B, SARM1, SARS2,
SART3, SASS6, SATB2, SAV1, SAXO6, SAYSD1, SBDS, SBDSP1, SBSPON, SC5D, SCAF1, SCAF8, SCAI, SCAMP1, SCAP, SCARA3, SCARNA16, SCARNA17, SCFD2, SCG3, SCGN, SCIMP, SCLY, SCMH1, SCML1,
SCML2, SCN3A, SCN4B, SCN9A, SCNM1, SCNN1A, SCNN1B, SCNN1G, SCO1, SCP2, SCPEP1, SCRIB, SCRN2, SCRN3, SCRT1, SCRT2, SCUBE2, SCUBE3, SCYL1, SCYL2, SCYL3, SDC3, SDCCAG8, SDF2, SDF2L1,
SDF4, SDHAF2, SDHAF4, SDHAP1, SDHAP2, SDHAP3, SDHB, SDHD, SDK1, SDK2, SDR39U1, SDSL, SEC16A, SEC22A, SEC22C, SEC23A, SEC23IP, SEC24A, SEC24C, SEC24D, SEC61A2, SEC61B, SEC61G, SEC63, SECTM1,
SEH1L, SEL1L, SELENOF, SELENOI, SELENON, SELENOS, SELENOT, SELENOV, SELL, SEMA3A, SEMA3B, SEMA4B, SEMA4F, SENP1, SENP2, SENP5, SENP7, SEPHS1, SEPSECS, SEPT5-GP1BB, SEPTIN10, SEPTIN11, SEPTIN3, SEPTIN7P9, SEPTIN9,
SERAC1, SERF2, SERHL, SERHL2, SERINC4, SERINC5, SERP2, SERPINA1, SERPINB1, SERPINI1, SERTAD2, SERTAD3, SESN1, SESN3, SETBP1, SETD3, SETD4, SETD5, SETD6, SETDB1, SETDB2, SEZ6L2, SF3B1, SF3B2, SF3B3,
SF3B4, SF3B5, SF3B6, SFR1, SFRP4, SFSWAP, SFXN2, SFXN3, SFXN4, SGCB, SGCE, SGF29, SGO1, SGO2, SGPL1, SGPP2, SGSH, SGSM3, SGTB, SH2B1, SH2D3A, SH2D4A, SH3BGR, SH3BGRL2, SH3BP1,
SH3GL1, SH3GL2, SH3GL3, SH3KBP1, SH3RF2, SHARPIN, SHC2, SHC3, SHC4, SHCBP1, SHFL, SHISA2, SHISA3, SHISA5, SHISAL2A, SHKBP1, SHLD1, SHOC2, SHOX, SHOX2, SHPK, SHPRH, SHQ1, SHROOM2, SIAH1,
SIAH3, SIGMAR1, SIKE1, SIL1, SIM2, SIMC1, SIRAL1, SIRT3, SIRT5, SIRT6, SIVA1, SIX2, SIX5, SIX6, SKA1, SKIC3, SKIC8, SKIL, SKP2, SLA, SLAMF8, SLC10A3, SLC10A6, SLC10A7, SLC11A2,
SLC12A2, SLC12A8, SLC12A9, SLC13A5, SLC15A3, SLC16A1, SLC16A10, SLC16A12, SLC16A13, SLC16A2, SLC16A6, SLC17A5, SLC18A2, SLC18B1, SLC19A1, SLC1A1, SLC20A2, SLC22A23, SLC22A4, SLC24A2, SLC24A3, SLC25A1, SLC25A10, SLC25A11, SLC25A12,
SLC25A14, SLC25A15, SLC25A16, SLC25A18, SLC25A19, SLC25A20, SLC25A21, SLC25A23, SLC25A27, SLC25A29, SLC25A32, SLC25A33, SLC25A40, SLC25A42, SLC25A43, SLC25A46, SLC25A5-AS1, SLC25A51, SLC25A6, SLC26A11, SLC26A2, SLC26A4, SLC26A6, SLC27A2, SLC27A4,
SLC27A6, SLC29A1, SLC29A2, SLC29A4, SLC2A10, SLC2A12, SLC2A14, SLC2A4, SLC2A4RG, SLC2A5, SLC2A6, SLC2A8, SLC30A3, SLC30A5, SLC30A6, SLC30A7, SLC30A9, SLC31A1, SLC33A2, SLC35A1, SLC35A3, SLC35A4, SLC35A5, SLC35B1, SLC35B4,
SLC35D3, SLC35D4, SLC35E1, SLC35E2A, SLC35E2B, SLC35E3, SLC35F1, SLC35F2, SLC35F3, SLC35G1, SLC35G2, SLC36A4, SLC37A2, SLC38A10, SLC38A12, SLC38A6, SLC38A7, SLC38A9, SLC39A1, SLC39A12, SLC39A8, SLC3A2, SLC40A1, SLC43A1, SLC44A3,
SLC46A2, SLC46A3, SLC47A1, SLC49A4, SLC4A11, SLC4A3, SLC4A8, SLC52A2, SLC52A3, SLC5A6, SLC5A8, SLC60A1, SLC66A1, SLC66A1LP, SLC66A3, SLC67A2, SLC68A1, SLC6A11, SLC6A2, SLC6A20, SLC6A4, SLC6A7, SLC71A2, SLC71A3P, SLC75A1,
SLC7A1, SLC7A10, SLC7A3, SLC7A4, SLC7A5P1, SLC7A6, SLC7A6OS, SLC8A1, SLC9A2, SLC9A3, SLC9A3-OT1, SLC9A6, SLC9A7, SLC9A7P1, SLC9A8, SLC9B1, SLC9C2, SLC9D1, SLCO1C1, SLCO2A1, SLCO4C1, SLEAR, SLF1, SLFN11, SLFN12,
SLFN12L, SLFN13, SLIRP, SLIRP-OT1, SLIT2, SLITRK5, SLMAP, SLMO2-ATP5E, SLX4, SMAD2, SMAD5, SMAGP, SMARCC2, SMARCD3, SMARCE1, SMC1B, SMC5, SMC6, SMDT1, SMG1, SMG6, SMG7, SMG7-AS1, SMIM10, SMIM10L2B,
SMIM11, SMIM14, SMIM15, SMIM19, SMIM20, SMIM26, SMIM29, SMIM7, SMIM8, SMNDC1, SMO, SMOC1, SMOC2, SMPD2, SMPDL3B, SMU1, SMUG1, SMYD2, SMYD3, SMYD4, SMYD5, SNAI3, SNAPC1, SNCAIP, SND1,
SNF8, SNHG1, SNHG15, SNORA13, SNORA14B, SNORA16A, SNORA17A, SNORA21, SNORA24, SNORA26, SNORA50C, SNORA71D, SNORA78, SNORA7A, SNORD101, SNORD115-23, SNORD115-34, SNORD115-37, SNORD115-38, SNORD15A, SNORD25, SNORD26, SNORD45C, SNORD46, SNORD49A,
SNORD49B, SNORD50A, SNORD50B, SNORD54, SNORD58A, SNORD58B, SNORD59A, SNORD74, SNPH, SNRNP200, SNRNP25, SNRNP40, SNRPA, SNRPA1, SNRPB, SNRPB2, SNRPC, SNRPD1, SNRPD2, SNRPD3, SNRPE, SNRPF, SNTG1, SNTG2, SNU13,
SNX1, SNX14, SNX17, SNX20, SNX24, SNX29, SNX30, SNX31, SNX32, SNX4, SNX5, SNX6, SNX7, SNX8, SNX9, SOAT1, SOCS4, SOCS6, SOD3, SON, SORBS3, SORCS1, SORCS3, SORD, SOS2,
SOWAHB, SOWAHC, SOWAHD, SOX10, SOX11, SOX14, SOX3, SOX30, SOX5, SP140L, SP5, SPA17, SPACA9, SPAG17, SPAG5, SPAG5-AS1, SPAG6, SPAST, SPATA20, SPATA24, SPATA32, SPATA33, SPATA4, SPATA7, SPATC1L,
SPATS1, SPC24, SPC25, SPCS1, SPDYA, SPEF2, SPEG, SPG11, SPG21, SPG7, SPHK1, SPHK2, SPICE1, SPIDR, SPIN2B, SPIN3, SPINDOC, SPINK2, SPINT1, SPIRE2, SPMIP4, SPMIP8, SPNS1, SPNS3, SPOCK3,
SPON2, SPOPL, SPOUT1, SPPL2A, SPR, SPRED2, SPRING1, SPRY3, SPRYD7, SPSB3, SPSB4, SPTAN1, SPTB, SPTLC1, SPTLC2, SPTSSA, SPTSSB, SPTY2D1, SQOR, SQSTM1, SRBD1, SRCAP, SRD5A1, SREBF2, SRM,
SRP14, SRP19, SRP54, SRP72, SRPRA, SRPX, SRSF11, SRSF12, SRSF2, SRSF6, SRSF9, SRXN1, SRY, SS18L1, SS18L2, SSBP1, SSBP3, SSH2, SSH3, SSR1, SSR2, SSR4, SSTR4, SSU72, ST20,
ST20-AS1, ST20-MTHFS, ST3GAL1, ST3GAL3, ST6GALNAC4, ST7, ST7-AS1, ST7-OT4, ST7L, ST8SIA2, ST8SIA5, ST8SIA6, STAC, STAC2, STAG1, STAG3, STAG3L2, STAG3L4, STAM, STAR, STARD10, STARD4, STARD5, STARD7, STARD8,
STAT2, STAT3, STAT6, STAU2, STEAP1, STEAP1B, STIL, STIM1, STK11IP, STK16, STK24, STK25, STK26, STK3, STK32A, STK32B, STK33, STK36, STK40, STKLD1, STMP1, STON1, STPG2, STRADA, STRADB,
STRIP1, STRIP2, STRN, STT3A, STT3B, STUM, STX11, STX12, STX16, STX16-NPEPL1, STX17, STX1B, STX2, STX3, STX4, STX8, STXBP4, STXBP5, STXBP6, STYK1, STYX, STYXL1, SUCLA2, SUCLG2, SUFU,
SUGP1, SUGP2, SUGT1P1, SULF1, SULT1A1, SULT1C4, SUMF1, SUMF2, SUMO1, SUMO3, SUN2, SUOX, SUPT16H, SUPT20H, SUPT3H, SUPT4H1, SUPT6H, SUPT7L, SUPV3L1, SURF1, SURF2, SURF4, SUSD4, SUV39H1, SUV39H2,
SUZ12P1, SV2C, SVBP, SVEP1, SVIL, SVOP, SWAP70, SWI5, SWSAP1, SWT1, SYBU, SYCE2, SYCP1, SYCP2L, SYDE1, SYDE2, SYF2, SYMPK, SYN2, SYN3, SYNC, SYNCRIP, SYNE2, SYNJ2BP, SYNJ2BP-COX16,
SYNRG, SYPL2, SYT11, SYT14, SYT2, SYT6, SYTL2, SYVN1, SZT2, TAAR6, TAB2, TAB3, TACC3, TACO1, TACR1, TACR3, TACSTD2, TADA2A, TADA3, TAF10, TAF12, TAF13, TAF15, TAF1A, TAF1B,
TAF2, TAF3, TAF5, TAF6L, TAF9, TAF9B, TAMM41, TANGO6, TANK, TAOK1, TAPBPL, TARS2, TARS3, TAS2R30, TASP1, TATDN1, TATDN3, TBC1D1, TBC1D14, TBC1D15, TBC1D16, TBC1D19, TBC1D2, TBC1D22A, TBC1D22B,
TBC1D23, TBC1D24, TBC1D31, TBC1D32, TBC1D7, TBC1D8, TBC1D8B, TBC1D9B, TBCB, TBCCD1, TBCD, TBCE, TBCEL, TBCK, TBK1, TBKBP1, TBL1Y, TBL2, TBL3, TBX20, TBX21, TBX5, TBX6, TBXA2R, TCAIM,
TCEA1, TCEAL2, TCEAL3, TCEAL4, TCEAL6, TCEANC, TCERG1L, TCF15, TCF24, TCF25, TCF3, TCF7, TCIM, TCN2, TCOF1, TCP1, TCTN1, TCTN3, TDP2, TDRKH, TEAD2, TEAD3, TEC, TECPR1, TEDC2,
TEFM, TEKT1, TEKT3, TENT5B, TENT5C, TEPSIN, TERF2, TES, TESC, TESK1, TESMIN, TEX10, TEX26, TEX264, TEX30, TEX9, TF, TFAM, TFAP2E, TFAP4, TFB1M, TFB2M, TFG, TFIP11, TFPI,
TFPI2, TFPT, TGFB1I1, TGFB3, TGFBI, TGIF1, THADA, THAP1, THAP10, THAP12, THAP2, THAP4, THAP5, THAP7, THAP7-AS1, THBD, THBS1, THBS4, THEM6, THG1L, THNSL1, THNSL2, THOC1, THOC3, THOC5,
THOC7, THRAP3, THRB, THSD1P1, THUMPD2, THUMPD3, THYN1, TICAM2, TICRR, TIFA, TIGD1, TIGD3, TIGD4, TIGD5, TIGD6, TIMCC, TIMELESS, TIMM10, TIMM10B, TIMM21, TIMM23, TIMM29, TIMM44, TIMM8B, TIMM9,
TIMP1, TIPARP-AS1, TIPIN, TIPRL, TIRAP, TKFC, TLCD1, TLCD2, TLCD3A, TLCD3B, TLCD4-RWDD3, TLE3, TLE6, TLK2, TLR3, TLR5, TM4SF18, TM9SF1, TM9SF3, TMA16, TMBIM1, TMBIM4, TMC5, TMC7, TMCC1,
TMCO1, TMCO4, TMCO6, TMED1, TMED2, TMED3, TMED4, TMED9, TMEM106B, TMEM106C, TMEM116, TMEM117, TMEM120A, TMEM120B, TMEM126A, TMEM126B, TMEM127, TMEM128, TMEM129, TMEM130, TMEM132D, TMEM132E, TMEM135, TMEM138, TMEM141,
TMEM143, TMEM147, TMEM14C, TMEM151B, TMEM154, TMEM160, TMEM161A, TMEM167A, TMEM167B, TMEM170B, TMEM171, TMEM175, TMEM176A, TMEM176B, TMEM177, TMEM179B, TMEM18, TMEM181, TMEM183A, TMEM183BP, TMEM184C, TMEM185B, TMEM186, TMEM192, TMEM196,
TMEM198, TMEM198B, TMEM200B, TMEM203, TMEM208, TMEM209, TMEM215, TMEM216, TMEM217, TMEM219, TMEM220, TMEM221, TMEM222, TMEM229B, TMEM230, TMEM232, TMEM234, TMEM237, TMEM240, TMEM243, TMEM25, TMEM250, TMEM255B, TMEM258, TMEM26,
TMEM266, TMEM267, TMEM268, TMEM272, TMEM273, TMEM33, TMEM35B, TMEM37, TMEM38B, TMEM39B, TMEM41A, TMEM42, TMEM43, TMEM44, TMEM45A, TMEM45B, TMEM50A, TMEM50B, TMEM52, TMEM54, TMEM59, TMEM59L, TMEM60, TMEM61, TMEM63B,
TMEM67, TMEM74B, TMEM79, TMEM80, TMEM87A, TMEM87B, TMEM9, TMEM91, TMEM95, TMEM97, TMEM9B, TMIE, TMOD2, TMPO, TMPPE, TMPRSS5, TMSB15A, TMSB15B, TMSB4X, TMT1B, TMTC3, TMTC4, TMUB2, TMX2, TMX2-CTNND1,
TNFAIP1, TNFAIP3, TNFAIP8, TNFRSF10C, TNFRSF11A, TNFRSF11B, TNFRSF19, TNFSF9, TNIP2, TNK1, TNKS2, TNPO3, TNRC6B, TOB2P1, TOGARAM2, TOLLIP, TOM1L1, TOM1L2, TOMM20L, TOMM22, TOMM40, TOMM5, TOMM6, TOMM7, TOMM70,
TONSL, TOP1MT, TOP2A, TOP2B, TOP6BL, TOPBP1, TOR1AIP1, TOR3A, TOR4A, TOX4, TP53, TP53BP1, TP53BP2, TP53I11, TP53TG1, TP63, TPCN2, TPD52L2, TPGS1, TPGS2, TPH2, TPI1P2, TPM2, TPR, TPRA1,
TPRG1L, TPRKB, TPTE2P1, TPTEP1, TPX2, TRABD, TRABD2A, TRADD, TRAF2, TRAF3IP2-AS1, TRAIP, TRAK1, TRAK2, TRAM1L1, TRANK1, TRAP1, TRAPPC1, TRAPPC10, TRAPPC11, TRAPPC13, TRAPPC2, TRAPPC3, TRAPPC4, TRAPPC5, TRAPPC8,
TRERF1, TRHDE, TRHR, TRIAP1, TRIM14, TRIM2, TRIM21, TRIM23, TRIM36, TRIM37, TRIM38, TRIM45, TRIM46, TRIM52, TRIM56, TRIM58, TRIM6-TRIM34, TRIM61, TRIM66, TRIM68, TRIM71, TRIP12, TRIP13, TRIP4, TRIP6,
TRMO, TRMT10A, TRMT10B, TRMT10C, TRMT11, TRMT112, TRMT13, TRMT1L, TRMT2A, TRMT2B, TRMT44, TRMT5, TRMT6, TRMT61A, TRNAU1AP, TRNT1, TROAP, TRPA1, TRPC1, TRPC4, TRPC5, TRPM2, TRPM3, TRPM7, TRPT1,
TRUB1, TRUB2, TSACC, TSC1, TSC2, TSEN34, TSG101, TSGA10, TSHR, TSKU, TSLIG1, TSLIG2, TSLIG3C, TSN, TSNARE1, TSNAX, TSNAX-DISC1, TSPAN11, TSPAN12, TSPAN15, TSPAN19, TSPAN32, TSPAN33, TSPAN6, TSPAN9,
TSPOAP1, TSR2, TSR3, TSSK3, TSSK6, TST, TTBK1, TTBK2, TTC12, TTC13, TTC14, TTC22, TTC23L, TTC27, TTC28-AS1, TTC29, TTC3, TTC4, TTC8, TTF1, TTF2, TTI1, TTI2, TTLL1, TTLL12,
TTLL13, TTLL3, TTLL4, TTLL5, TTLL6, TTLL9, TTPAL, TTTY15, TUB, TUBA1B, TUBA1C, TUBB6, TUBBP5, TUBD1, TUBE1, TUBGCP3, TUBGCP5, TUFM, TUFT1, TUG1, TULP3, TUT1, TUT4, TVP23B, TVP23C,
TVP23C-CDRT4, TWF1, TWIST1, TWIST2, TWNK, TWSG1, TXLNB, TXLNG, TXLNGY, TXN2, TXNDC16, TXNDC17, TXNDC5, TXNDC9, TXNL4B, TXNRD1, TXNRD2, TXNRD3, TYK2, TYMSOS, TYROBP, TYW2, TYW3, TYW5, U2AF1,
U2SURP, UAP1, UBA1, UBA3, UBA6, UBAC2-AS1, UBALD1, UBAP1, UBAP2L, UBASH3B, UBE2A, UBE2C, UBE2D1, UBE2D3, UBE2D4, UBE2E2, UBE2E3, UBE2G2, UBE2M, UBE2N, UBE2Q2P1, UBE2R2, UBE2S, UBE2V1, UBE2V2,
UBE2W, UBE3B, UBE4A, UBL5, UBL7, UBLCP1, UBN1, UBN2, UBR4, UBR7, UBTD1, UBTD2, UBXN1, UBXN2A, UBXN8, UCHL5, UCP1, UEVLD, UFD1, UFL1, UFM1, UFSP2, UGDH, UGGT1, UGGT2,
UIMC1, ULBP1, ULBP2, ULBP3, ULK2, ULK3, ULK4, UMPS, UNC119, UNC79, UNK, UNQ6494, UPF3A, UPF3B, UPK3A, UPRT, UQCC1, UQCC3, UQCC5, UQCR10, UQCR11, UQCRB, UQCRC1, UQCRC2, UQCRQ,
URB1, URB1-DT, URGCP, UROD, UROS, USB1, USE1, USF1, USF3, USH1C, USH1G, USP13, USP15, USP18, USP2, USP20, USP27X, USP34, USP35, USP37, USP4, USP45, USP46, USP48, USP5,
USP54, USPL1, UST, UTP14A, UTP15, UTP18, UTP20, UTP3, UTP4, UTP6, UTS2B, UVRAG, UVSSA, UXS1, UXT, VAC14, VAMP1, VAMP3, VAMP4, VAMP7, VANGL1, VAT1, VAT1L, VAV2, VAV3,
VAX1, VAX2, VBP1, VCF1, VCF2, VDAC3, VDR, VEZT, VGLL2, VGLL3, VIPR2, VIRMA, VKORC1L1, VMA12, VMA21, VMA22, VMAC, VMP1, VOPP1, VPS11, VPS13B, VPS16, VPS18, VPS25, VPS26A,
VPS26C, VPS28, VPS29, VPS33A, VPS33B, VPS35, VPS35L, VPS37A, VPS37B, VPS37C, VPS41, VPS45, VPS4A, VPS4B, VPS50, VPS53, VPS54, VRK1, VRK2, VSIG10, VSNL1, VSTM5, VTA1, VTI1A, VTRNA1-1,
VTRNA2-1, VWA2, VWA3B, VWA5B2, VWA8, WAPL, WARS1, WARS2, WASF2, WASF3, WASHC2A, WASHC2C, WASHC3, WASHC5, WBP11, WBP2, WBP2NL, WDFY3-AS2, WDFY4, WDHD1, WDPCP, WDR12, WDR18, WDR19, WDR24,
WDR25, WDR26, WDR27, WDR3, WDR31, WDR33, WDR37, WDR38, WDR4, WDR45, WDR48, WDR53, WDR54, WDR59, WDR5B, WDR6, WDR7, WDR73, WDR74, WDR75, WDR76, WDR77, WDR86, WDR89, WDR90,
WDR93, WDSUB1, WFDC1, WFDC3, WFIKKN2, WHAMMP3, WIF1, WIPF2, WIPF3, WIPI1, WNK3, WNT10A, WNT2, WNT3, WNT4, WNT9B, WRAP73, WRN, WSB2, WSCD1, WTIP, WWC2, WWC2-AS2, WWC3, XAB2,
XBP1, XK, XKR4, XKR8, XKRX, XPA, XPC, XPO4, XPO5, XPO6, XPR1, XRCC1, XRCC2, XRCC4, XRCC5, XRCC6, XRN2, XTBD1, XYLB, YAE1, YAF2, YARS2, YBX3P1, YEATS4, YIF1B,
YIPF1, YIPF2, YIPF3, YIPF4, YIPF5, YJEFN3, YJU2, YJU2B, YME1L1, YPEL1, YPEL3, YRDC, YTHDF1, ZAR1, ZBBX, ZBED3, ZBED4, ZBED5, ZBED6, ZBED8, ZBTB1, ZBTB2, ZBTB20, ZBTB3, ZBTB37,
ZBTB40, ZBTB41, ZBTB42, ZBTB45, ZBTB48, ZBTB49, ZBTB5, ZBTB8B, ZC2HC1A, ZC2HC1C, ZC3H12A, ZC3H13, ZC3H15, ZC3H18, ZC3H6, ZC3H7A, ZC3H8, ZC3HAV1L, ZC3HC1, ZCCHC10, ZCCHC12, ZCCHC14, ZCCHC7, ZCCHC8, ZCRB1,
ZDHHC1, ZDHHC12, ZDHHC13, ZDHHC14, ZDHHC15, ZDHHC16, ZDHHC2, ZDHHC22, ZDHHC3, ZDHHC4, ZDHHC6, ZDHHC7, ZDHHC8BP, ZFAND1, ZFAND2B, ZFAND3, ZFAND4, ZFAT, ZFC3H1, ZFP1, ZFP3, ZFP30, ZFP41, ZFP62, ZFP69,
ZFP69B, ZFP90, ZFPL1, ZFTA, ZFX, ZFYVE1, ZGPAT, ZHX1, ZHX1-C8orf76, ZHX2, ZIC2, ZIC3, ZKSCAN2, ZKSCAN7, ZMAT2, ZMAT5, ZMIZ2, ZMPSTE24, ZMYM1, ZMYM4, ZMYM5, ZMYM6, ZMYND12, ZMYND19, ZNF10,
ZNF100, ZNF106, ZNF107, ZNF112, ZNF114, ZNF133, ZNF135, ZNF140, ZNF141, ZNF142, ZNF143, ZNF146, ZNF16, ZNF160, ZNF165, ZNF169, ZNF17, ZNF18, ZNF182, ZNF189, ZNF197, ZNF20, ZNF202, ZNF204P, ZNF211,
ZNF212, ZNF213, ZNF214, ZNF22-AS1, ZNF223, ZNF224, ZNF225, ZNF23, ZNF230, ZNF232, ZNF233, ZNF234, ZNF235, ZNF239, ZNF24, ZNF248, ZNF25, ZNF250, ZNF252P, ZNF252P-AS1, ZNF254, ZNF257, ZNF26, ZNF260, ZNF271P,
ZNF273, ZNF275, ZNF28, ZNF283, ZNF284, ZNF285, ZNF286A, ZNF286B, ZNF287, ZNF296, ZNF30, ZNF300, ZNF300P1, ZNF32, ZNF321P, ZNF324B, ZNF333, ZNF334, ZNF337, ZNF33A, ZNF33B, ZNF34, ZNF341, ZNF343, ZNF346,
ZNF35, ZNF354A, ZNF354B, ZNF358, ZNF366, ZNF367, ZNF37BP, ZNF382, ZNF384, ZNF385A, ZNF385B, ZNF391, ZNF398, ZNF404, ZNF41, ZNF410, ZNF414, ZNF420, ZNF425, ZNF426, ZNF428, ZNF429, ZNF43, ZNF433, ZNF436-AS1,
ZNF438, ZNF440, ZNF442, ZNF444, ZNF445, ZNF446, ZNF45, ZNF451, ZNF461, ZNF462, ZNF468, ZNF471, ZNF473, ZNF473CR, ZNF480, ZNF484, ZNF485, ZNF486, ZNF487, ZNF490, ZNF491, ZNF492, ZNF493, ZNF496, ZNF497,
ZNF500, ZNF503, ZNF506, ZNF510, ZNF511, ZNF513, ZNF514, ZNF518B, ZNF519, ZNF525, ZNF527, ZNF529, ZNF530, ZNF542P, ZNF546, ZNF548, ZNF549, ZNF557, ZNF559, ZNF559-ZNF177, ZNF561, ZNF563, ZNF565, ZNF566, ZNF567,
ZNF568, ZNF569, ZNF57, ZNF571, ZNF572, ZNF573, ZNF576, ZNF579, ZNF582, ZNF584, ZNF585A, ZNF585B, ZNF592, ZNF594, ZNF597, ZNF598, ZNF599, ZNF600, ZNF610, ZNF611, ZNF613, ZNF615, ZNF616, ZNF618, ZNF620,
ZNF621, ZNF622, ZNF623, ZNF624, ZNF628, ZNF629, ZNF630, ZNF641, ZNF646, ZNF653, ZNF658, ZNF660, ZNF664, ZNF664-RFLNA, ZNF667, ZNF668, ZNF670, ZNF670-ZNF695, ZNF671, ZNF672, ZNF675, ZNF677, ZNF682, ZNF687, ZNF689,
ZNF69, ZNF691, ZNF695, ZNF696, ZNF697, ZNF7, ZNF70, ZNF700, ZNF701, ZNF702P, ZNF706, ZNF707, ZNF714, ZNF717, ZNF721, ZNF724, ZNF726, ZNF727, ZNF729, ZNF738, ZNF747, ZNF749, ZNF75D, ZNF76, ZNF761,
ZNF763, ZNF764, ZNF767P, ZNF77, ZNF770, ZNF773, ZNF774, ZNF777, ZNF778, ZNF780B, ZNF781, ZNF782, ZNF783, ZNF784, ZNF785, ZNF786, ZNF787, ZNF788P, ZNF789, ZNF79, ZNF793, ZNF799, ZNF800, ZNF804A, ZNF804B,
ZNF808, ZNF81, ZNF815P, ZNF821, ZNF823, ZNF829, ZNF83, ZNF830, ZNF833P, ZNF841, ZNF843, ZNF845, ZNF846, ZNF850, ZNF853, ZNF862, ZNF875, ZNF876P, ZNF878, ZNF883, ZNF98, ZNF99, ZNG1A, ZNG1B, ZNG1C,
ZNG1E, ZNHIT1, ZNHIT6, ZP3, ZPBP, ZPR1, ZRANB2, ZRANB3, ZRSR2, ZSCAN1, ZSCAN12P1, ZSCAN16, ZSCAN2, ZSCAN20, ZSCAN21, ZSCAN22, ZSCAN23, ZSCAN25, ZSCAN30, ZSWIM1, ZSWIM2, ZSWIM5, ZSWIM6, ZWINT, ZXDA,
ZXDB, ZYG11B, ZZEF1, ZZZ3

Gene set: H3K4me3_Brain Hippocampus Middle
